GO term: alpha-1B adrenergic receptor binding
Species: Mus musculus
Database: Gene Ontology annotations
Description: Binding to an alpha-1B adrenergic receptor.
Identifier: GO:0031692
Parent terms: is a adrenergic receptor binding
Aspect: molecular function
Evidence codes: ISO sequence orthology

Genes annotated directly (2):
- Arrb1 (arrestin, beta 1): enables, ISO
- Arrb2 (arrestin, beta 2): enables, ISO
